Organism: Bos taurus
Source: Gene Ontology annotations
Aspect: biological process
Evidence codes: IBA biological aspect of ancestor; IEA electronic annotation; ISS sequence or structural similarity

Genes annotated directly (6):
- CCDC47 (coiled-coil domain containing 47): involved in, ISS; IBA; IEA
- LOC515570 (BOS complex subunit NOMO1): involved in, IEA
- NCLN (nicalin): involved in, IEA
- TMCO1 (transmembrane and coiled-coil domains 1): involved in, ISS
- TMEM147 (transmembrane protein 147): involved in, IEA; ISS
- WDR83OS (WD repeat domain 83 opposite strand): involved in, ISS

GO term: multi-pass transmembrane protein insertion into ER membrane
A process of protein insertion of multi-pass membrane proteins into the endoplasmic reticulum (ER) membrane. Insertion of multi-pass membrane proteins is mediated by the multi-pass translocon complex and takes place following membrane insertion of the first few transmembrane segments of proteins by the SEC61 complex to promote insertion of subsequent transmembrane regions.
Identifier: GO:0160063
Parent terms: is a protein insertion into ER membrane
